Organism: Rattus norvegicus
Source: Alliance of Genome Resources disease annotations
Evidence codes: IEA electronic annotation

Associated genes (3):
- Kctd17 (potassium channel tetramerization domain containing 17): implicated via orthology, IEA based on inc (Dme)
- Kctd2 (potassium channel tetramerization domain containing 2): implicated via orthology, IEA based on inc (Dme)
- Kctd5 (potassium channel tetramerization domain containing 5): implicated via orthology, IEA based on inc (Dme)

Further genes annotated to more specific terms (2):
- Kcnn2 (potassium calcium-activated channel subfamily N member 2)
- Sgce (sarcoglycan, epsilon)

Disease: myoclonic dystonia
A dystonia that is characterized by myoclonic jerks affecting mostly proximal muscles and dystonia, usually torticollis or writer's cramp, that typically responds to alcohol and has onset in the first or second decade of life.
Identifier: DOID:0090033
Synonyms: alcohol-responsive dystonia; hereditary essential myoclonus; myoclonus-dystonia; myoclonus-dystonia syndrome
Parent terms: is a dystonia
Child terms with annotated genes: myoclonic dystonia 34 (1); myoclonic dystonia 11 (1); myoclonic dystonia 26 (1)
